Phenotype: decreased circulating thyroxine level
Species: Rattus norvegicus
Database: Rat Genome Database, Mammalian Phenotype annotations
Description: reduction in the normal blood concentration of the major hormone derived from the thyroid gland that normally affects cellular metabolism
Identifier: MP:0005478
Synonyms: decreased circulating level of T4; decreased circulating level of thyroxin; decreased circulating level of thyroxine; reduced circulating thyroxine level
Parent terms: is a decreased circulating levels of thyroid hormone; is a decreased thyroxine level; is a abnormal circulating thyroxine level; is a decreased circulating amino acid level

Genes whose perturbation gives this phenotype (1):
- Tshr (thyroid stimulating hormone receptor): PMID:29507327
